# negative regulation of oxidative stress-induced cell death (GO:1903202)

Organism: Mus musculus
Source: miEAA, GO Annotations mature

microRNAs (2):
mmu-miR-195a-5p mmu-miR-19a-3p
